PD193112
Homo sapiens, Probes & Drugs

Targets (5):
- BLACTX-M-14: binding agent; covalent
- AMPC: binding agent; covalent; biochemical pActivity 7.7
- CTX-M-14: binding agent; covalent
- BLA: binding agent; covalent
- FOX-4: binding agent; covalent
